# PMC10319845-mmc4.xlsx-231 EZH2 Pos siE Down up-siEZH2 Down Only

Organism: Homo sapiens
Source: Enrichr library Rummagene signatures
Set type: gene sets mined from supplementary tables of open-access papers
Resource: https://rummagene.com/

Labelled up (1782):
CDC40, PSPC1, SMIM15, DENND5A, TIMM50, RTCB, ZFAND2A, GEM, PPP4R3B, BICC1, PPHLN1, PIP5K1A, TMCC1, NF2, NDC1, FRS2, CHCHD3, RFC2, MED4, EIF5, UPF3B, ARPC5L, CHCHD2, PSIP1, ARL14,
AP1G2, MTBP, NR2C2AP, MAPKAPK5, XRCC3, KCTD10, PQBP1, TAF9B, PRR13, MYOF, TGS1, OLA1, COL12A1, TPRA1, GART, ATXN2, PM20D2, CUL4B, MSH2, F2RL2, RBM15, PRPS2, BCLAF1, EIF4H, GADD45A,
BCAS2, POFUT4, EFTUD2, IMPA1, MRPL45, TMA16, NIPA2, ALKBH8, SLC16A1, GRWD1, ZBTB35, ZNF740, HIVEP2, PSME3, DPH2, TBC1D15, NCAPH, ATP6V0C, CUL5, MOSPD1, SNRPB2, CWC22, ARHGAP32, SON, PRDM4,
ZNF708, POLD3, CXCL1, ALG8, MED12L, EP400, RSRC1, GLOD4, UBE3C, NARS2, CIPC, OXCT1, ETNK1, RAB8B, ZNF836, EHD4, CXADR, NAXE, BCL2L13, RNF185, AP3D1, CENPU, THOC5, HAS2, CCNJL,
MTFP1, PRPF38A, TNFSF18, RRAS2, PRSS2, SUZ12, TLCD4, TICRR, MRPS16, HNRNPA1, IL12A, TOP1, DDX55, HS3ST3A1, BLM, TIMM23B, RPF2, CWF19L1, ZC3H15, NUDT15, MRPS15, AGO1, ZPR1, SLC1A3, BLOC1S2,
DIPK2A, WDR77, IVNS1ABP, STRAP, MXD1, RPS25, VPS13A, PDXP, TRAK1, FRMD6, SERBP1, TRAF4, PRRC2C, G3BP1, GSR, MCM7, MBOAT7, ARHGAP42, ASCC3, RIF1, GEMIN5, MORN4, PPCDC, HSPD1, SPPL3,
NPM1, ARB2A, MARCKS, TRIM16, UCP2, SEC22B, TBC1D30, GOT1, UBFD1, G6PC3, HSP90AB3P, DESI1, RBM38, SDHC, ANKRD1, ZCCHC4, RMND5A, SP140L, ZNF136, DDX46, PRKAB1, TTC21B, MFSD2A, SGTA, EARS2,
WBP2, SPRING1, SAMD12, RPS5, RPS27, IPO7, CHCHD7, SPCS3, ITGA3, DOHH, PKP3, SLC25A38, RPS6KA1, VCL, SH2D5, WDR81, IARS1, MREG, SSBP1, SLC5A6, SACS, SURF2, RBBP4, LMNB2, RADX,
USP53, NPAT, CASP5, ORMDL1, MIX23, EXTL2, ENOPH1, EXOSC2, LIMK1, ZNF48, AK2, CDC6, ATP6V0A2, MAT2A, TRMT10C, POLB, RNF44, ECT2, RNF103-CHMP3, CA5B, CDK6, UBE3A, KLHL18, COA6, PTDSS2,
RBM27, RAB5IF, SHQ1, RPL13A, CNOT9, RNF4, USP7, CDK12, SOAT1, TMX2, RPE, CCNC, AKAP11, RPS3A, PHLDA1, STIL, PSMC5, MTIF2, ZNF451, ZRANB1, TAF1A, AIFM2, KPNA4, PSMD11, WAC,
HAUS2, VIPAS39, CTDSPL2, SAE1, TAF8, KDM4A, CNOT1, EPB41, SKP1, RPS6KA5, SLC9A8, TGIF1, OSGIN1, RSBN1, RMP64, CLPB, ENTR1, SOCS3, MCMBP, RPUSD4, PRKAA1, GABARAPL1, TMEM106C, XPO7, QTMAN,
EEIG2, AHCTF1, SENP2, KPNA3, TBC1D20, RPL7, LRBA, JTB, SOX9, SDE2, KCTD5, HDAC2, THADA, E2F5, CCT6A, YJU2, DUS4L, SLC45A4, MYBBP1A, YLPM1, GFM1, NOP53, ZNF45, FLCN, PSME4,
HAUS1, SNRPF, FAM20B, TTC7B, RBM19, AEN, MRPL13, CYB5R5, UBL7, ELK1, DIAPH1, UTP4, ZCCHC10, TMPPE, PTCD3, SRCAP, ALS2, PAN3, DDX47, MARK2, SLU7, MARCHF8, BRMS1L, DCAF1, PALS1,
CHKA, TRUB2, LZIC, NUP133, CARNMT1, LETM1, ZNF780B, PPP4C, PSME3IP1, DAZAP2, POMK, PNPT1, ATP6V0B, FKRP, TAF4B, CMSS1, TIPIN, ARAP2, SYNE2, NUP50, ENY2, RANBP1, PRRC2A, POLR3K, MAU2,
NIP7, DIAPH3, MFAP3, XPO5, ARL8B, UBAP2, ATAD2, PRPF19, ADAMTS12, AKT2, POLR2H, NEDD8, CXCL2, SMCR8, FAM117B, VDAC1, RINT1, CDC42SE2, DMAC1, TRIM33, NSUN2, CNST, KAT6A, TP53, HNRNPCL2,
WDR75, PPIB, OXSR1, PPIF, CSNK2A3, NOL6, NUP160, AP3M1, ATXN1L, ACTBL2, ME2, RALA, GEMIN4, RCN2, UBE2NL, FAM216A, FDPS, TXLNG, MCM2, SLC39A8, SLC35H1, ANKRD46, MAP3K2, FEM1A, THUMPD1,
UBE4B, ABTB2, SAAL1, TPRKB, ITPKC, KHDC4, FAM89B, DHX35, MPZL3, RFXANK, KIAA0753, RASSF1, TRAF7, FANCM, DERL2, CCDC6, RB1CC1, NLRP7, ARIH1, CXCL3, SUPT16H, DCTD, RARA, BUD23, HELQ,
RPL10A, PTPDC1, NAA25, RAN, GOSR2, SLFN13, MRPL37, ZC3H8, ERBIN, MGA, HSD17B12, KIF2C, TMF1, MYL12A, ERG28, TOMM40, RPL27A, MIS12, CNBP, AKT1S1, SPG21, LCP1, TUBGCP3, CHCHD2P9, POC5,
PPP1R15B, BYSL, SLC45A3, SDAD1, ILF3, ZNF384, ZC3H18, MFN2, IFRD2, PAIP2, SLC35A2, EIF4A1, HKDC1, PLEKHA8, PTGES2, EPG5, SUPT6H, BNIP2, TTLL5, UBE2N, IFT20, NUP98, WTAP, AARSD1, UTP14C,
TFDP3, MRPL47, EPM2AIP1, FBXO34, BMS1, H2AZ1, TRIO, ADGRG6, STK38, POLR2B, ZNF260, ZKSCAN7, STK4, MIMS1, CASP4, PFKM, TMEM186, MECP2, ZNF852, B3GALNT2, LIAS, PTBP2, NT5DC3, SLC25A32, IBA57,
AKAP10, RNF121, GPR87, IMP4, PHF19, ACER3, TAF1D, TMEM182, NUCLEOLIN, NBDY, TRIM35, TUT4, ZNF728, EIF3A, UPP1, BRCA2, ATP6V1C1, PDCD10, INTS10, KLHL24, E2F4, MRPS25, MYSM1, SCO1, EAF1,
EBNA1BP2, METTL16, TRNT1, AGPAT5, PATJ, ZNF146, SYS1, TRMT1, RNPS1, SRSF11, PURB, SMIM13, GGCT, NMT2, PRMT1, CCNT1, HNRNPA1L2, DDB1, GMPS, UTP11, NSMCE3, FBXO17, TFPI, NLE1, GPATCH8,
DNAJA3, DHPS, GRK6, KPNA6, GTPBP1, MAFK, L2HGDH, SCAF4, RUNX1, PTGES3L-AARSD1, TMEM248, FOXM1, OSGIN2, ALMS1, CDH2, ANXA3, ANGEL2, GPATCH4, GAS2L3, GOLT1B, ARHGEF5, NSA2, TRAP1, PLEKHA8P1, NAPB,
STK35, AK6, INPP5K, WNK1, KIF21A, VMA12, INIP, BIRC6, ING3, MMGT1, TAF2, POLR2C, PRPF4, C2CD3, TBC1D12, PLA2G4A, RBM33, HASPIN, RNF169, TMX3, SS18L2, ALDH18A1, HNRNPCL1, POM121B, RBMX,
LANCL1, URB1, LTO1, GNPNAT1, UBE4A, FOXO3, AGK, H2BC1, WDR45B, DMBT1, GPT2, ZFP30, NEDD4L, POGZ, UQCC1, CCDC86, MAP7D3, TBK1, DNAJC16, BRIX1, OSBPL11, MEX3C, SLC1A5, MTRF1L, MLLT1,
UTP15, ZNF644, CYCS, NCKAP5L, SYDE1, ASB2, ZKSCAN5, DGUOK, SINHCAF, YARS2, ARL4A, DHCR24, ITPRIPL2, MCCC2, NCAPD2, NDUFA3, DDX18, TBL1X, TBC1D4, TMEM150A, BCAT1, TOMM70, LCOR, HNRNPA0, CENPN,
ALG2, WDR25, SMIM7, RMC1, MGST1, INPP5A, RNASEK, BOD1L1, NEU1, CLUH, PTPN1, HDGF, RAP1GAP2, NXPE3, SLC43A3, MAPK1, GPR176, CEP41, CELF1, ADNP, INTS14, TFAM, NR1D2, GJA1, BAG1,
PCK2, RBM39, ZNG1C, EZH2, RCL1, SLC25A17, DHX34, DUSP11, GFPT1, POLR2D, TUG1, STRN4, RFT1, CILK1, NIFK, SDHD, SRSF1, MRPS9, SEPHS2, PDP2, GLRX3, MCM3, HEMK2, TSPAN3, RBM22,
FJX1, RBAK, INTS9, SND1, HSPA4, CENPQ, CNOT7, IL23A, FERMT2, NCAPD3, MTERF1, ELP5, TUFT1, SART3, IRS2, DPY19L3, MED9, SAA1, PTEN, CBLB, DNA2, ZC3H13, NFXL1, ZC3H7A, MICB,
H2BC18, HSPA13, DDX52, HTR1D, UPF2, MTOR, DDX10, GIGYF2, INKA2, GRPEL2, ZNF726, USP39, NUP214, REPS2, ZNF718, MRPL49, HNRNPA1L3, GINS3, YWHAQ, LMO7, ZNF562, ABI2, STX17, PICK1, RIOK1,
UTP3, NUP93, MDN1, SYBU, SZRD1, DUT, FAT4, FAM241A, SLC25A19, EIF3E, TNRC6A, SMC1A, DND1, RAP1B, TASP1, CRIM1, LUC7L3, SNRPE, TMEM260, NOCT, TRIP12, NUP54, COMMD9, TIGD2, RIOK3,
USP1, GUF1, WRNIP1, PYURF, ADGRF1, SRPK1, SNAPC1, AP2S1, POGLUT3, MEF2D, RRM1, PMS1, ZFAND3, NDFIP2, GULP1, MPV17L2, LMNB1, COPS8, ALDH16A1, NDUFB3, NCOA7, ARV1, RPS3, TFCP2, DEPDC1B,
ETF1, GPN3, TXLNA, TMEM167A, ZDHHC21, AHSA1, FANCB, MRPS35, ATF3, TSC1, E2F3, RPIA, H2AC4, ZNF732, CHFR, ZNF286B, FBXO41, MUSK, HNRNPL, GOLGB1, DNAJB4, EVI2A, METAP2, TMEM126B, CALD1,
ZNF639, SNX24, PSMD12, CHORDC1, ZC3H12C, AIMP2, GPKOW, SYNCRIP, YBX3, USP49, XPO6, NOP16, URM1, NME7, SNRNP48, NOL11, TAF11, HEATR3, IL1R1, MTREX, PIGY, ATF5, PABPN1, EEF1E1, RABGAP1,
RAPGEF6, XPNPEP3, NEK7, ARL4C, MMS22L, CAMSAP2, PHF3, SNX8, HNRNPCL4, TUBE1, NKAPD1, PLPBP, ZNF267, LSM12, TMEM45A, DARS2, GPAM, RBM12B, ANKRD11, SLC25A13, GCFC2, ZCCHC7, BRD4, PRRG2, GABPA,
COA7, PPP1R9A, SLC25A22, GTF3C2, IRS1, PEX5, GAR1, GUCD1, WARS2, DDX19A, DDA1, UNG, RPS13, YTHDC1, TCERG1, ZDHHC6, ZSCAN25, TMEM184A, AQR, ZNF638, OGA, GET4, MCM8, MOB1A, PLAGL2,
WSB2, FTO, BIRC5, SP140, PVR, ZNF420, ZNF12, PLS1, OGFRL1, NEU3, TIMM9, ALKBH5, DPM1, JOSD1, PMAIP1, RELT, YTHDF2, SETD1A, RPL35A, SMN1, LAS1L, STARD10, NF1, TSPYL2, TCTN3,
NUP88, MLF1, AADAT, NFYA, PSMA3, WDR20, TRIB2, XRCC2, TMEM201, EYA3, ZNF333, SRSF3, SMG5, TENT4B, ELF1, ZNF716, CANT1, VPS37B, HMGCS1, RPP30, RAD51AP1, TRMT61A, FADS1, GTPBP4, CHD1L,
TIMM17A, ZNF142, RSKR, PMM2, EEF1G, TESK2, SLIRP, PSMG1, RCBTB1, MRPS30, NOAZFP, VAMP2, NLRP2, HNRNPH3, FARSA, AXIN1, EYA4, ABRAXAS2, WDR3, KHSRP, SUPV3L1, PNO1, NFE2L1, API5, UFM1,
PALB2, UBE2D2, DDX28, NUS1, SRP9, ZDHHC18, ORC6, MTMR1, PHF6, NCBP2, CRCP, UBR4, CDC45, BIRC3, PUS7, FANCI, CHML, SMARCA5, CAPZA2, MALT1, SMYD5, RANGRF, PITHD1, ARPC1A, RNASEH2B,
EIF4G1, RNASEH2C, AMMECR1, HMGXB3, SEC24A, NADK2, UTP20, IPO5, CDK7, ZFAND1, OBI1, PDCD2L, RBM17, CDK20, CENPO, MRPS17, NAF1, RFC3, PIGA, CLP1, CCT4, OPHN1, FSTL1, NUDT14, RPL9,
KAT7, FASTKD5, FBXL20, BBS5, SMG9, TMED8, ARID3B, ASB13, CDC5L, LETMD1, SLC3A2, FST, SRP72, VPS26A, MAX, BRAP, FAM13B, ADK, LDHB, TENT4A, HELLS, VWDE, NUP188, EIF4G2, ANKRD28,
CDC26, GDE1, GLO1, TMBIM6, MRM3, DDIT3, COQ7, DNHD1, ZNF445, ZNF354B, CCDC43, NEDD1, GATAD2A, CSRP2, UBL3, HIPK2, POLR1E, PDE12, CIP2A, TIMM44, FGD4, PHB2, KRR1, DPH3, GPRC5A,
NEMP1, YARS1, MAP3K9, RRP9, MED7, PRSS3, LYAR, TK2, UBP1, LDHA, PRPF38B, ZNF880, NUTF2, TRIM44, EED, EIF3B, TOMM20, EXO1, ZNF608, MRPL19, SEPSECS, CEP97, RRM2, AP3M2, PRRG1,
OARD1, CBLL2, FBXO9, PPM1K, DMXL1, CLNS1A, GLRX5, SLC20A2, TRMT13, SRP19, TMEM39A, GDI1, MAEA, RPLP0P6, ARID2, MNS1, PUM1, MAPK14, PSMD8, ZNF180, HERC2, HPS4, SOCS4, ST6GALNAC5, TRA2A,
ECPAS, ANKHD1, TFDP1, NFYB, AZIN1, RBM25, TFRC, PPIE, NR2C2, NDUFAF4, METTL5, PTOV1, MICOS13, PTPRK, RIPK1, PRSS3P2, B3GNT3, ZNF90, TRIM39, PTPN21, SLC25A26, CSDE1, VIRMA, LUZP1, CARHSP1,
CSRNP1, DIO2, DNAJC5, POLE3, NCDN, ANAPC1, EIF5B, TNPO3, NOC3L, STARD7, BSDC1, NOP56, CNOT6, LNX2, EIF2B2, RPLP0, ZNHIT6, PTPRR, SMG8, WRN, RPL22L1, DHX37, OSBPL2, CDCA7L, RPL23,
ID3, RPL21, POGK, AIMP1, BTF3L4, KANSL3, TACSTD2, TIMM23, BCL2L2, EID2, MED10, SPECC1L, DSTYK, RDH13, DHX36, CD2BP2, CSNK2A1, UQCC3, DNAJC17, PACS2, MRFAP1, MRPL4, ANKS1A, RC3H2, DICER1,
CMPK1, HNRNPU, UVRAG, PHTF2, PIP5K1C, HSF2, SETD3, FERMT1, DHX15, PDAP1, PRMT5, CDK2, RUVBL1, SEC23IP, ETS2, SNRNP27, IL6, VAC14, BCL7B, SNRPD3, M6PR, SAP18, VMA21, DCLRE1C, PPP1R15A,
CEBPZ, LRPPRC, GPSM3, ZNF266, SLC41A1, CCNH, TXN, KPNB1, KIAA1671, CTNS, ANKEF1, ZNF274, TFDP2, CNNM3, ZNHIT3, PTPN2, IQCC, FDFT1, SMG6, ZNF490, SMN2, CCL28, KATNB1, OXR1, RRP1,
ZNF652, POLR1D, RELB, CCT7, ZNG1A, TRAPPC2, NUP153, ZNF507, CCNG1, ADGRA3, MTFR1, LIN7C, CHAF1A, TMEM268, RAB8A, DDX21, NFKBIB, RRAGB, GPD2, CFAP20, ZNF263, MST1R, ATP6V1A, PITPNB, BZW2,
ZNF346, CHRAC1, FBXW11, TIFA, ARID5A, PBX2, LDLRAD3, ZNF770, VDAC2, MCPH1, NT5C2, SCARB1, SHOC1, BAZ1B, TRPM7, UBAP2L, SNRPD1, TTF2, TMEM81, PCBD2, SCLY, NISCH, ZNF629, TMEM138, SF3A3,
PPA2, HPS5, STMN1, ATM, LTN1, ANKHD1-EIF4EBP3, ZNF670, TIMM13, ESCO1, UTP14A, PDCD11, CAMSAP1, UBA2, ABCF2-H2BK1, E2F1, POLR1G, LARP4, MRM2, SAA2, RRN3P2, HUWE1, POLR3C, EPB41L5, DUSP5, RBM18,
REXO4, PISD, EIF4B, RNF144B, FEM1C, CHAF1B, PAIP2B, LPXN, IFRD1, MRPL42, SMPDL3B, SDR42E1, CERS6, TPD52, USP38, AP1AR, DPH3P1, CACYBP, ABCF2, PEA15, WBP1L, PPIP5K2, HNRNPC, ASNSD1, CBX1,
NCBP2L, HCFC1, NECAP1, GOLGA7, NOL8, CHD1, UPF1, UGDH, EIF2AK4, MRFAP1L1, TMEM156, PTDSS1, ARHGAP11A, NOP2, TBL1Y, LAMP3, ERH, SEC23A, TAB2, EIF2B3, EDRF1, BICD2, RAB9A, NOP58, PA2G4,
NCBP1, PRKACA, FAF1, TNPO2, CSF2, INAVA, CDC42, MRPL3, PTS, PHF8, ESF1, ADAMTS6, MIEF1, TGFB2, GNL2, CASP2, UROS, KHDC1L, MISP, EXOSC9, RPAP2, SNRPA1, YDJC, IFT52, IL24,
RPS6, MBTD1, ZNG1B, RBMS2, STX7, PPP1R11, ZNF281, PPME1, F2R, PUS3, IL1A, LSM3, SPRTN, NARS1, GCLC, ABCF1, CSNK1E, RBM26, SSRP1, METTL2A, RAD54L, MRPS27, DERL1, LEPROTL1, NUDT21,
RRP12, AP2M1, ALKBH6, KLHL11, RALGAPA2, ZFP91, QTRT2, ZNF780A, HNRNPAB, GATC, AVPI1, CISD1, ACAD8, PABIR1, SLC7A11, BAG4, ZSCAN12, POLR3F, MKI67, PPP6C, ZNF595, LGALS8, SPATA2, ZBTB6, WDR43,
ZNF841, ZNF117, SMG7, KATNBL1, ZDHHC9, GTF2H1, TMEM168, AMER1, RBIS, DKC1, ISCA1, OTUD6B, MBD4, LPAR1, MRPL35, EXOSC5, HNRNPDL, NIPA1, RIT1, PHLPP1, SETD5, MSH6, DNAJC25-GNG10, RPS29, COPS4,
PCNX4, DCAF17, WDR36, CTH, MB21D2, GID8, RBM12, POLR3H, MYCBP2, PREPL, GXYLT1, COQ8A, PRPF3, SNRPG, SLC7A1, PSMD5, PRKAR1B, KCTD7, DYRK1A, PCF11, MYORG, TIMM10B, RPEL1, KHDC1, FLAD1,
ZBED6, ZFP62, PIK3C2A, FEN1, SSH1, FANCD2, TRIM16L, TPTEP2-CSNK1E, SLC25A24, FUBP3, ACACA, RSL24D1, SHROOM3, NOL10, ECHDC1, RABGGTB, FBXW2, TSN, TYW3, RAD21, TULP4, ASXL1, ATG13, FOXN3, ZZZ3,
FTH1, KCTD9, TCOF1, ZNF561, GABARAPL3, SIK3, CUTA, DDI2, PEF1, RNMT, POLA1, DDTL, LARP1, DNTTIP2, PACRGL, HAUS6, ZNF585A, ANO6, PPP2R2D, TDG, PYGL, RAP1BL, SLAMF7, RAB11FIP4, TERF1,
PPP4R1, TRIM37, PAK1IP1, CHMP3, PAICS, ZNF585B, MRPL30, CNOT4, PHC2, NASP, RPA3, TRIM27, AKTIP, RABEP1, NAT10, NOL9, SNRPGP15, NUDCD1, FBXL13, TXNL4B, EIF2S2, PGD, EIF3M, PUM3, TRMT11,
GNL3, SELENOI, BRPF1, AUNIP, PARN, NAA15, SEC23B, ENTPD6, ODR4, SREK1IP1, EIF2S1, CLCN4, ZFYVE26, SLC2A14, CCT8, TTC17, GOT2, SLC2A3, COX7A2L, SF3B4, GARIN5A, SPEN, CAD, CCNL1, TRAF2,
ZDBF2, DKK1, RNF43, FMN1, PRSS1, MED22, PLCB4, UTP18, MTHFD2, POM121, USP13, TRIT1, PKP2, KDM2A, TWNK, RBBP9, USP22, NATD1, RPL34, DNAH14, UBE2D3, RCHY1, AARS1, PRPF40A, CDC25A,
MASTL, MTPAP, TTL, MKKS, TSR2, TTPAL, FAT3, ABCA5, ZMYM4, ZMAT2, DLC1, SNX5, CTR9, PPT1, FBXO21, ABL2, CDKL1, CEP83, TIAM1, SRSF2, METTL2B, PSMD1, C1QBP, PES1, REXO1,
OFD1, DDX6, CEP152, CNOT3, DENND1A, OSBP, MICA, PHF5A, MDH2, URB2, SETD2, HEATR1, HSPE1, CHMP1B, PWP2, ZNF286A, SLFN11, PDPR, QSER1, DPM2, OAZ2, INSIG1, H2AC8, ACBD7, BTG3,
MDM2, IMMP1L, C2CD2L, MRM1, CHMP4C, SLBP, ZNF24, MTHFD1, ZNF322, GTPBP8, CBLL1, RDH11, DENR, DNAJC25, ZWINT, CTPS1, ZDHHC17, RBM15B, PSENEN, ZNG1E, MTHFS, TMEM9B, SRSF5, PEG10, SNX30,
NOLC1, ZNF473, KARS1, LARS2, TPP2, STYK1, ING5, CRTC3, ABRACL, TOX, ARHGEF18, SERPINB2, ZNG1F, SAT2, GCDH, GHITM, CHEK1, KLHL5, KRT18, WDR46, PCNP, LPP, CCT3, TRIM68, RPL22,
ATAD5, HMGN2, TXNL1, HSP90AB1, PSMA5, EAPP, USP9X, PPM1L, SIRAL2, CFAP298, FAM241B, NUP205, RRN3, CYRIB, TFB2M, SRSF7, MROH1, HSPA9, CDCA5, GID4, POMP, BRF2, DENND1B, BLTP2, TGDS,
CIAO2A, NAT9, SSB, POM121C, SNU13, MARCHF6, CRY1, WDR73, CSNK2A2, NLK, RPL17, CHM, SLC25A44, BCCIP, DDT, MRPL39, RPL24, KDM6B, SMC3, SF1, CCNG2, CHERP, KLF12, TARS1, SMARCC1,
ADNP2, R3HCC1L, PIK3C3, ILRUN, ZNF317, MYL12B, NUP42

Study: PMC10319845
